GO term: double-strand break repair via homologous recombination
Species: Sus scrofa
Database: Gene Ontology annotations
Description: The error-free repair of a double-strand break in DNA in which the broken DNA molecule is repaired using homologous sequences. A strand in the broken DNA searches for a homologous region in an intact chromosome to serve as the template for DNA synthesis. The restoration of two intact DNA molecules results in the exchange, reciprocal or nonreciprocal, of genetic material between the intact DNA molecule and the broken DNA molecule.
Identifier: GO:0000724
Synonyms: HDR; homologous recombinational repair; homology-directed repair; HRR; Rad51-dependent recombinational repair; Rhp51-dependent recombinational repair
Parent terms: is a recombinational repair; is a double-strand break repair
Child terms with annotated genes: double-strand break repair via break-induced replication (8); double-strand break repair via synthesis-dependent strand annealing (11); replication-born double-strand break repair via sister chromatid exchange (3)
Aspect: biological process
Evidence codes: IBA biological aspect of ancestor; IEA electronic annotation

Genes annotated directly: involved in, IEA (32):
- AP5S1 (adaptor related protein complex 5 subunit sigma 1)
- ASTE1 (asteroid homolog 1)
- ATM (ATM serine/threonine kinase)
- BRCA2 (BRCA2 DNA repair associated)
- BRD9 (bromodomain containing 9)
- DMC1 (DNA meiotic recombinase 1)
- HELQ (helicase, POLQ like)
- HTATSF1 (HIV-1 Tat specific factor 1)
- INO80 (INO80 complex ATPase subunit)
- INTS3 (integrator complex subunit 3)
- MBTD1 (mbt domain containing 1)
- MCM9 (minichromosome maintenance 9 homologous recombination repair factor)
- POLL (DNA polymerase lambda)
- POLN (DNA polymerase nu)
- PSMD14 (proteasome 26S subunit, non-ATPase 14)
- RAD50 (RAD50 double strand break repair protein)
- RAD51 (RAD51 recombinase)
- RAD51B (RAD51 paralog B)
- RAD51C (RAD51 paralog C)
- RAD52 (RAD52 homolog, DNA repair protein)
- RAD54L (RAD54 like)
- RBBP8 (RB binding protein 8, endonuclease)
- RFWD3 (ring finger and WD repeat domain 3)
- RMI2 (RecQ mediated genome instability 2)
- RNF169 (ring finger protein 169)
- SAMHD1 (SAM and HD domain containing deoxynucleoside triphosphate triphosphohydrolase 1)
- SLX4 (SLX4 structure-specific endonuclease subunit)
- TOP3A (DNA topoisomerase III alpha)
- TOPBP1 (DNA topoisomerase II binding protein 1)
- XRCC3 (X-ray repair cross complementing 3)
- ZFYVE26 (zinc finger FYVE-type containing 26)
- ZMYND8 (zinc finger MYND-type containing 8)

Genes annotated directly: involved in, IBA; IEA (24):
BLM, BRCA1, ERCC4, EXD2, GEN1, HELLS, KAT5, MCM8, MEIOB, MRE11, NABP1, NABP2, RAD51AP1, RAD54B, RFFL, RMI1, RNF138, RPA1, RPA3, SPIDR, SWI5, SWSAP1, TONSL, ZSWIM7

Genes annotated directly: involved in, IBA (16):
- A0A8W4FGL5
- ANKLE1 (ankyrin repeat and LEM domain containing 1)
- FBH1 (F-box DNA helicase 1)
- HUS1 (HUS1 checkpoint clamp component)
- NSMCE1 (NSE1 homolog, SMC5-SMC6 complex component)
- RECQL (RecQ like helicase)
- RECQL4 (RecQ like helicase 4)
- RECQL5 (RecQ like helicase 5)
- REV3L (REV3 like, DNA directed polymerase zeta catalytic subunit)
- RPA2 (replication protein A2)
- SEM1 (SEM1, 26S proteasome complex subunit)
- SLX1A (structure-specific endonuclease subunit SLX1A)
- SMC5 (structural maintenance of chromosomes 5)
- SMC6 (structural maintenance of chromosomes 6)
- WDR48 (WD repeat domain 48)
- WRN (WRN RecQ like helicase)

Genes annotated directly: involved in, IEA; IBA (5):
- PALB2 (partner and localizer of BRCA2)
- NSMCE2 (NSE2 (MMS21) homolog, SMC5-SMC6 complex SUMO ligase)
- XRCC2 (X-ray repair cross complementing 2)
- MMS22L (MMS22 like, DNA repair protein)
- SFR1 (SWI5 dependent homologous recombination repair protein 1)

Further genes annotated to more specific terms (12):
MCM7, GINS2, RAD21, MUS81, CDC45, CDC7, NIPBL, GINS4, MCM5, FANCM, FANCB, MCM3
